Organism: Homo sapiens
Source: miEAA, GO Annotations indirect mature

microRNAs (161):
hsa-let-7a-5p, hsa-let-7c-5p, hsa-let-7e-5p, hsa-miR-1-3p, hsa-miR-100-5p, hsa-miR-106a-5p, hsa-miR-106b-5p, hsa-miR-122-5p, hsa-miR-124-3p, hsa-miR-125a-3p, hsa-miR-1266-5p, hsa-miR-1286, hsa-miR-1292-5p, hsa-miR-1296-5p, hsa-miR-130b-3p, hsa-miR-130b-5p, hsa-miR-155-5p, hsa-miR-15a-5p, hsa-miR-15b-5p, hsa-miR-16-5p, hsa-miR-17-5p, hsa-miR-183-5p, hsa-miR-1911-5p, hsa-miR-1914-5p, hsa-miR-193a-3p,
hsa-miR-193b-3p, hsa-miR-195-5p, hsa-miR-196a-5p, hsa-miR-19b-3p, hsa-miR-20a-5p, hsa-miR-20b-5p, hsa-miR-21-5p, hsa-miR-218-5p, hsa-miR-22-5p, hsa-miR-2355-3p, hsa-miR-24-3p, hsa-miR-25-3p, hsa-miR-2682-3p, hsa-miR-26b-5p, hsa-miR-296-3p, hsa-miR-302a-3p, hsa-miR-302b-3p, hsa-miR-302c-3p, hsa-miR-302d-3p, hsa-miR-302e, hsa-miR-31-5p, hsa-miR-3124-3p, hsa-miR-3126-5p, hsa-miR-3138, hsa-miR-3153,
hsa-miR-3173-3p, hsa-miR-32-5p, hsa-miR-320a-3p, hsa-miR-324-3p, hsa-miR-328-5p, hsa-miR-335-5p, hsa-miR-367-5p, hsa-miR-3692-3p, hsa-miR-372-3p, hsa-miR-373-3p, hsa-miR-374c-5p, hsa-miR-3915, hsa-miR-3928-3p, hsa-miR-3934-3p, hsa-miR-423-5p, hsa-miR-4257, hsa-miR-4271, hsa-miR-4284, hsa-miR-4436b-5p, hsa-miR-4471, hsa-miR-4477a, hsa-miR-4510, hsa-miR-4518, hsa-miR-4520-3p, hsa-miR-4533,
hsa-miR-455-3p, hsa-miR-4710, hsa-miR-4722-5p, hsa-miR-4725-3p, hsa-miR-4747-5p, hsa-miR-4753-5p, hsa-miR-4755-3p, hsa-miR-484, hsa-miR-486-3p, hsa-miR-496, hsa-miR-499a-3p, hsa-miR-499b-3p, hsa-miR-499b-5p, hsa-miR-5000-5p, hsa-miR-500b-3p, hsa-miR-502-5p, hsa-miR-504-5p, hsa-miR-505-5p, hsa-miR-5196-5p, hsa-miR-519d-3p, hsa-miR-520a-3p, hsa-miR-520b-3p, hsa-miR-520c-3p, hsa-miR-520d-3p, hsa-miR-520e-3p,
hsa-miR-520f-3p, hsa-miR-526b-3p, hsa-miR-548az-5p, hsa-miR-548p, hsa-miR-548t-5p, hsa-miR-552-3p, hsa-miR-5584-5p, hsa-miR-562, hsa-miR-5692a, hsa-miR-576-5p, hsa-miR-6127, hsa-miR-6129, hsa-miR-6130, hsa-miR-6133, hsa-miR-615-3p, hsa-miR-624-5p, hsa-miR-636, hsa-miR-6509-3p, hsa-miR-6511b-5p, hsa-miR-655-3p, hsa-miR-6732-5p, hsa-miR-6733-5p, hsa-miR-6739-5p, hsa-miR-6750-5p, hsa-miR-6758-5p,
hsa-miR-676-3p, hsa-miR-6768-3p, hsa-miR-6780b-5p, hsa-miR-6781-3p, hsa-miR-6783-5p, hsa-miR-6784-3p, hsa-miR-6798-5p, hsa-miR-6811-5p, hsa-miR-6819-3p, hsa-miR-6822-5p, hsa-miR-6823-5p, hsa-miR-6834-5p, hsa-miR-6847-5p, hsa-miR-6849-3p, hsa-miR-6862-3p, hsa-miR-6869-5p, hsa-miR-6875-5p, hsa-miR-6877-3p, hsa-miR-6885-5p, hsa-miR-6891-5p, hsa-miR-7151-5p, hsa-miR-744-5p, hsa-miR-760, hsa-miR-766-3p, hsa-miR-766-5p,
hsa-miR-7855-5p, hsa-miR-8059, hsa-miR-8062, hsa-miR-8071, hsa-miR-873-5p, hsa-miR-885-5p, hsa-miR-92a-3p, hsa-miR-92b-3p, hsa-miR-93-3p, hsa-miR-93-5p, hsa-miR-935

microRNA set: smooth endoplasmic reticulum (GO:0005790)
